# ZNF19 (zinc finger protein 19)

Organism: Homo sapiens
Source: ChEA3 tissue library, circulatory
Content: genes co-expressed with the factor in samples of this tissue

Co-expressed genes (300):
PDP2, SEPTIN7P2, KCNJ6, TNR, CFAP70, POU2AF1, BORCS8, SALL4P2, RBM47, SBK1, TMEM78, GABRA2, KRT26, IGLV6-57, ADGRF2P, IGKV6-21, PPIAL4G, TNFRSF13B, HLA-V, MUC5B, WDR87, C9orf152, TRIM71, IGKV1-33, GRM2,
ZNF585B, MROH7, AC114783.1, PIPSL, TARM1, RP11-321E2.2, GABRA1, MUC7, TRIM15, HLA-F, PEX12P1, AC013439.4, IGHD, HOXB13, TXNL1P1, RP11-404K5.2, SAGE2P, ATP5PBP4, CTD-2351A8.1, IGHV3-57, KRTAP5-6, MTND4LP20, PRAMEF15, PRAMEF26, RP11-363G10.3,
RP13-644M16.4, UBQLN1P1, OR4K6P, AC245015.1, OR5I1, RP11-844G16.1, RP11-361M4.1, SRRM4, IGHJ6, AC009237.13, AC009237.5, AC130464.1, AC151960.1, IGKV3D-25, NR1H5P, OR14C36, OR2U1P, OR51H2P, PDCL2P1, RP11-323C15.1, RP11-432M8.20, RP11-529A4.9, NUPR1, BTBD19, CYP4F9P,
HAUS8P1, OR11J2P, RP1-197J16.2, RP11-529A4.16, RP13-24G8.2, SYF2P1, VN1R104P, OR6C66P, GHC-1077H7.2, LARP1BP3, ARRDC5, OR6N2, NANOGP10, TRAV38-1, TRAJ45, PPP1R26P3, GOLGA2P9, IGHV3-25, OR2H1, OR2W1, POU5F1P7, RP11-468N14.11, TRBV5-7, CTD-3187F8.6, PRKCB,
RP11-368M16.7, NOS2P4, CH17-212P11.5, CH17-224D4.1, VN1R53P, TOX3, CCER1, AC079248.1, RP1-292L20.2, RP11-814E24.1, OR5BR1P, RP11-501H19.2, IFT81, NDP, RP11-529O20.2, RP5-945F2.1, PNPT1P2, AC004019.10, RP11-436M15.1, OR4A6P, FAM30C, FAM9A, AC144838.2, RP11-578F21.4, GOLGA6L2,
IGKJ5, IGKV2D-24, SPATA31E2P, IGHJ3P, RP11-432M8.5, PRPS1P1, HMGB1P17, DUX4L25, CTNNA2, HSPE1P26, RP11-93H10.1, TRGJP1, KRTAP13-4, SLC5A12, RP11-170L3.6, NMNAT1P3, ADAP1, FGA, RP11-647P12.2, MTND6P10, RP11-249L12.1, GABRA3, LINGO3, DMRTC1B, SMG1P7,
DMRTC1, PDX1, SPRR3, AL121578.7, PGAM4P2, OR6C65, IGHV3-53, SIX6, RP11-188P8.3, MTND2P11, RP13-347D8.7, GPRC5A, PCYT1B, RP11-496I2.7, UBQLN4P2, DUX4L19, IGKV1-5, CT476828.20, ANTXRLP1, IGHV3-32, TRAJ12, MS4A1, E2F4P1, FAM90A10, IGHV1-24,
USP17L9P, PPM1E, RPL31P54, REG3A, IGHV3-73, OR51A6P, IGKV2-30, TRBV7-4, IGKV1D-12, QTRT1P1, AC073143.1, ACNATP, CTC-457E21.5, ELL2P4, GAGE12H, IGLV3-30, LLNLF-191E4.2, MTCO2P7, OR11Q1P, OR2AS2P, OR5T2, OR6D1P, OR7E160P, RP1-253B10.2, RP11-104D21.2,
RP11-291C6.1, RP11-419C19.3, RP11-432M8.16, RP11-715G15.2, RP13-34L8.8, RPL23AP54, SAA3P, SPRR1A, TRGV11, GOT2P1, RP11-345K9.3, RP11-1264N5.1, CDRT15P2, HMGB3P20, DUX4L18, RP11-815I9.3, CSH1, MTND1P26, FCN1, BNIP3P2, SLC22A9, MTCYBP11, RP11-362I1.2, IGSF9, TMPRSS4,
HMGN1P8, SLC12A5, RP11-633G11.1, KCNK6, IGKJ4, RP11-1003J3.1, AC137527.2, TRBV3-1, MLECP1, RP11-639F1.2, RP11-598D12.5, RNFT2, GPC2, RP11-405F3.2, CCDC182, BLK, TRBV19, CRNN, LYZL6, TRBV7-7, PRAMEF5, BANK1, RP11-32B5.5, OR52E7P, RP11-737O24.3,
TNRC18P3, CFAP65, MAGEB18, AC115115.4, MYLK3, RP11-111A24.2, AC110754.3, CR2, C12orf42, DCANP1, CYP4A43P, ACE3P, TRAJ39, IGKJ2, RP5-1050K3.3, RP3-428A13.1, TREML5P, TRAV41, AC009784.4, RP11-928F19.3, USP17L22, RPL21P123, CST8, IGHV3-15, VN1R32P,
TRAJ19, AC000095.12, RP11-775J23.2, CYP11B1, AC067945.3, ALPK1, CD19, CD300E, CH17-60O17.7, ALB, IGKV2D-28, RP5-1174J21.2, TRBJ1-2, LST1, CBX1P5, RNF113B, ZNF965P, OR12D1, RP11-505K1.1, SAGE4P, REG1A, RP11-702C7.2, IGKV1D-8, FRG2IP, GAD2
